GO term: oxidoreductase activity, acting on the CH-NH2 group of donors
Species: Mus musculus
Database: Gene Ontology annotations
Description: Catalysis of an oxidation-reduction (redox) reaction in which a CH-NH2 group acts as a hydrogen or electron donor and reduces a hydrogen or electron acceptor.
Identifier: GO:0016638
Parent terms: is a oxidoreductase activity
Child terms with annotated genes: D-amino-acid dehydrogenase activity (1); oxidoreductase activity, acting on the CH-NH2 group of donors, NAD or NADP as acceptor (2); oxidoreductase activity, acting on the CH-NH2 group of donors, oxygen as acceptor (20); oxidoreductase activity, acting on the CH-NH2 group of donors, disulfide as acceptor (1)
Aspect: molecular function
Evidence codes: IEA electronic annotation

Genes annotated directly (1):
- Pnpo (pyridoxine 5'-phosphate oxidase): enables, IEA

Further genes annotated to more specific terms (22):
Maoa, Gldc, Lox, Aoc2, Aoc3, Aoc1, Aoc1l2, Aoc1l1, Maob, Glud1, Loxl4, Dao, Aspdh, Aoc1l3, Loxl3, Loxl1, Ddo, Lao1, Loxl2, Vcam1, Il4i1, 4930438A08Rik
